Organism: Homo sapiens
Source: Enrichr library Rare Diseases GeneRIF ARCHS4 Predictions
Set type: genes associated with a disease
Resource: https://www.ncbi.nlm.nih.gov/gene/about-generif

Genes (200):
IFI30 CTSD TOM1 NECTIN2 AP1B1 TRIM25 ICAM1 PSAP TNFRSF1B LAMP1 LRP10 PLXND1 TSPAN4 SLAMF8 CTSA PARP12 EMILIN2 ACP5 ADAP2 PLEKHM2 APH1A PLD3 RELB GM2A CAPG
LGMN FUCA1 C1QA ARHGEF11 FOLR2 NAGLU CMKLR1 TRIP10 TPRA1 MOB3C SEC61A1 VSIG4 CTSL ABCD1 GNS DRAM1 NIBAN2 PNPLA6 SIRPA SRXN1 SLC39A7 GPR84 CCR1 TNIP1 MAPKAPK2
TICAM1 PML EHD4 PIK3R5 CSF1R PLA2G7 FURIN CD68 METRNL CAPNS1 CLCN7 EHD1 RAB7B SPHK1 LGALS9 TPD52L2 FLII TCIRG1 LACTB PI4K2A AMDHD2 IL13RA1 LMNA MSC ACP2
DHX58 IL1RN HMOX1 TMEM51 FTL SLC36A1 PPARD SBNO2 STAB1 MYO1E C3AR1 PLAUR HM13 AMPD3 PTPN1 NPL CTSH OGFR CTSB RAB20 CYP1B1 FPR3 PFKFB3 C1QC SNX9
SIGLEC1 CD14 LAP3 CH507-9B2.1 MVP MGAT1 SPSB1 WDR1 GAK HEXB SQOR VAC14 WDR81 SZRD1 ABCC1 UNC93B1 GAA PKD2L1 MYO9B ISY1-RAB43 CYFIP1 PIM3 NR1H3 CD163 FLVCR2
RAB35 MMP14 GRINA SQSTM1 PLEKHO2 CTSZ HELZ2 TYMP MAN2B1 BCL3 DNM2 ZNF710 RNF19B RAB5C TFE3 TMEM127 SLC15A3 LILRB4 CD4 SLC16A3 SDF4 PPIF RAPGEF1 LASP1 UBE2Z
CCRL2 EHBP1L1 TNFRSF14 CCR5 RNH1 NFKBIE OASL ANXA11 TPP1 CD81 CREG1 FAM20C FTH1 FCGRT ELF4 KCNN4 CD40 CEBPB DUSP5 DPP7 TMBIM1 CHMP4B GRN ENG ABHD12
MMP9 TREM2 MMP19 NINJ1 TBC1D2 ZDHHC5 NFKB2 SRC GNAI2 CORO1B IFNGR2 INF2 NPC2 IER3 TNS3 ARHGAP31 RNASE1 NUCB1 ZC3H12A LILRB5 PILRA CD274 CAPZB LHFPL2 PXDC1

Set: Ebola virus disease
